# RPS0A

Organism: Saccharomyces cerevisiae
Source: Enrichr library PPI Hub Proteins
Set type: proteins that physically interact with the named protein or belong to its complex
Resource: http://amp.pharm.mssm.edu/X2K

Genes (160):
AAP1, ACC1, ACS2, ACT1, AKR1, ALG12, AOS1, APA1, APE2, ARD1, ARO1, ARP7, BCH1, BEM2, BMS1, BRE1, CAR1, CBF5, CDC28, COQ4, CRZ1, CSE1, CTK1, DBP2, DED81,
DOP1, DOS2, EAF3, EAF5, ECM10, ENP1, ERD2, ERG13, ERP4, FAA3, FAA4, FAP1, FKS1, FUN19, GCV1, GLT1, GND1, GPA2, HCR1, HHF1, HMG2, HRB1, HSM3, HSP42, HSP60,
HTB1, HTL1, HXT7, ILV2, IMD3, IMP4, IRR1, IXR1, KAP123, KGD2, KRE33, KRI1, KRR1, LAT1, LSM4, LSM6, MAE1, MAK21, MAM3, MBP1, MDJ1, MGM1, MIS1, MON2, MPM1,
MRD1, MSS116, MTR4, NAM7, NAM9, NAN1, NAT1, NEW1, NHP2, NOT5, NSR1, NUP188, OLA1, PAP1, PDR15, PDX1, PEP1, PFK1, PHB2, PHO91, PIC2, POP7, POR1, PRP43, PRS3,
PRT1, PTC3, PXL1, RAD16, RBG2, RFC2, RIO2, RPA12, RPG1, RPL23A, RPL24A, RPL4A, RPN6, RPO31, RPS0B, RPS11A, RPS17B, RPS8A, RPS9B, RPT1, RRP5, RSC3, RVB2, SAM1, SBP1,
SCP160, SDS24, SIR2, SIS1, SKT5, SLC1, SLN1, SLX9, SMY2, SNF6, SRP54, SSA1, SSA2, SSB1, SSB2, SUR2, TAF1, TEF1, THI3, TIF4631, TIM44, TMA22, TMA64, TUB1, TYS1,
UFD4, UFE1, ULP2, URA2, UTP15, UTP8, VAS1, VMA2, YHB1, ZUO1
